# MBD1 (methyl-CpG binding domain protein 1)

Organism: Homo sapiens
Source: ChEA3 tissue library, colon
Content: genes co-expressed with the factor in samples of this tissue

Co-expressed genes (300):
SH2B1, CXXC1, GGA3, CAMTA2, LENG8, INO80E, CSNK1D, MAPK8IP3, LMF2, ZNF76, CLASRP, TYK2, NISCH, TNFRSF14, CHKB, MBD6, MED15, FBRS, YJU2B, PXN, FHIP2B, UBA7, TEPSIN, SYVN1, VAMP2,
FHOD1, PRR14, FAM193B, CRTC2, MICAL1, SNRNP70, MAN2B1, STAT6, AKAP17A, LZTR1, PTPN18, IL4R, PHF1, ARSA, RANBP10, CDK5RAP3, IL11RA, PNPLA2, NBEAL2, TAF1C, PIP4P1, TCIRG1, SLC27A3, RHOT2, TNFRSF25,
TMEM259, CTDSP1, CDK11A, CAPZB, ARHGAP1, ATF6B, ATP13A1, TMEM214, TSC2, TUBGCP6, RUSF1, CYBC1, VAMP1, PRKD2, PTK2B, POFUT2, HDAC10, MAN2C1, NAPA, MXD4, STX16, PTPN23, STRADA, EML3, RP11-231C14.4,
AHSA2P, NPIPB3, TRIM26, HSH2D, TECPR1, DENND4B, P2RX1, CORO7, IFFO1, PNPLA6, SLC44A2, BCL3, TSC22D4, DNAJC4, AP1G2, HIP1R, NUCB1, ABHD17A, HPS1, EGLN2, TRAPPC14, ASCC2, SLC8B1, MBD2, SH3GLB2,
SIN3B, APBB3, MYO9B, SBNO2, ZMIZ2, EVL, NLRC5, RFX1, ZNF513, MINK1, IKBKG, LRCH4, TMEM94, GABBR1, TAOK2, STARD3, ARHGAP27, RNF44, DCAF15, ZNF692, CLK2, TAFAZZIN, CPNE5, SGSH, GAK,
SORBS3, REXO1, FERMT3, SRSF5, ARHGEF1, ACIN1, SLC49A3, VPS9D1, ATXN2L, WDR45, ATOSB, MAP3K11, ARHGEF7, GMIP, YPEL3, TMC8, CRELD1, FES, GSDMD, IDUA, KMT2B, ATP2A3, AP5Z1, ARHGEF2, CCNL2,
TLE5, MGAT1, OSBPL7, YIPF3, ARRDC2, RXRB, RASAL3, CALCOCO1, SLC38A10, RBM6, CIRBP, DELE1, PBXIP1, NAGK, USP20, RGL2, ROGDI, SLC35E2B, PCED1A, KCTD13, PIGG, SH2D3C, MGRN1, ARRDC1, CBFA2T3,
RCN3, STING1, MED25, STAT5A, ZNF862, ZNF276, GRK2, CSK, MEF2D, TMEM198B, RAC2, PLA2G6, CCDC88B, DUSP22, RELA, ACAP3, CISH, GUK1, SUPT5H, ATP6V0C, MAU2, PPP6R2, PPIL2, VPS28, FBRSL1,
CIC, RNPEPL1, PNKP, SIPA1, CYBA, SUN2, MRTFA, NPIPB5, STAT2, HDAC7, CABIN1, LSP1, DENND1C, RNF31, ACADVL, WIPF1, MAST3, PARP10, CDK11B, JAK3, MATCAP1, ARAP1, ARL8A, TNFRSF1A, STK11IP,
SMAP2, MED16, UBE2G2, TOM1, RAB5C, STXBP2, RER1, SPOCK2, ATG4B, TOP3B, ADAMTS10, EFHD2, PANK4, SPSB3, LDLRAP1, DEDD2, SHARPIN, TJAP1, DAPK3, WASH6P, KSR1, CUL9, RCBTB2, FHIP1B, HECTD3,
CNOT3, SRRM2, CMIP, DEF6, IQSEC1, WASH2P, LUC7L, DNAJB2, WBP2, RAB24, DGKA, CLK1, CMTM3, PCIF1, CLCN7, IRF9, MFNG, TBC1D17, SDR39U1, CNPPD1, SGSM2, GIMAP5, CD27, HCLS1, GTPBP1,
SF1, LAPTM5, ARID5A, BRD4, ANAPC2, GPR108, DOK3, INTS11, DMAP1, CCM2, ARAF, SEC31B, CDIPT, ISG20, MIB2, TMC6, TTLL3, PISD, RABEP2, TPCN1, R3HDM4, GLIPR2, SHFL, NLRP1, SETD1B
